Organism: Sus scrofa
Source: Gene Ontology annotations
Aspect: biological process
Evidence codes: IBA biological aspect of ancestor; IDA direct assay; IEA electronic annotation

Genes annotated directly (4):
- PIK3CG (phosphatidylinositol-4,5-bisphosphate 3-kinase catalytic subunit gamma): involved in, IBA; IEA
- IRS1 (insulin receptor substrate 1): involved in, IBA; IEA
- PIK3R5 (phosphoinositide-3-kinase regulatory subunit 5): involved in, IDA PMID:12507995
- RGCC (regulator of cell cycle): involved in, IBA; IEA

Genes annotated directly: involved in, IEA (14):
LRP2, GATA3, ATG14, ERBB2, PIK3R3, PIK3CA, PIK3R4, EDN1, ADAM17, MTOR, ERBB3, PIK3R1, PIK3R2, PEAR1

Genes annotated directly: involved in, IBA (6):
IRS2, IRS3, IRS4, MYO16, PIK3C2A, PIK3C2B

Genes annotated directly: involved in, IEA; IBA (4):
- NYAP1 (neuronal tyrosine phosphorylated phosphoinositide-3-kinase adaptor 1)
- NYAP2 (neuronal tyrosine-phosphorylated phosphoinositide-3-kinase adaptor 2)
- PIK3CB (phosphatidylinositol-4,5-bisphosphate 3-kinase catalytic subunit beta)
- PIK3CD (phosphatidylinositol-4,5-bisphosphate 3-kinase catalytic subunit delta)

GO term: phosphatidylinositol 3-kinase/protein kinase B signal transduction
An intracellular signaling cassette that starts with phosphatidylinositol 3-kinase (PI3K) activation, production of phosphatidylinositol 3-phosphate (PI3P), activation of PDK1, which recruits and ending with the activation of protein kinase B (PKB, also known as Akt). PI3K is activated by cell surface receptors. Note that PTEN is an inhibitor of the pathway.
Identifier: GO:0043491
Synonyms: phosphatidylinositol 3-kinase signaling/protein kinase B signal transduction; PI3K-PKB/Akt pathway; PI3K/Akt signal transduction; PI3K/PKB signal transduction
Parent terms: is a intracellular signaling cassette
